Organism: Xenopus laevis
Source: Gene Ontology annotations
Aspect: molecular function
Evidence codes: IEA electronic annotation

Genes annotated directly (2):
- c5ar1.L: enables, IEA
- c5ar1.S: enables, IEA

GO term: complement receptor activity
Combining with any component or product of the complement cascade and transmitting the signal from one side of the membrane to the other to initiate a change in cell activity.
Identifier: GO:0004875
Parent terms: is a transmembrane signaling receptor activity; is a immune receptor activity
